Gene list: ovarian clear cell adenocarcinoma
Species: Homo sapiens
Database: Harmonizome dataset DISEASES Text-mining Gene-Disease Association Evidence Scores
Set type: disease
Association: gene-disease associations from automated text-mining of biomedical literature
Measurement: association by text-mining

Genes (58):
- ARID1A (AT-rich interaction domain 1A)
- WT1-AS (WT1 antisense RNA)
- SFRP5 (secreted frizzled related protein 5)
- ANXA4 (annexin A4)
- NEU4 (neuraminidase 4)
- CBX7 (chromobox 7)
- ABCF2 (ATP binding cassette subfamily F member 2)
- PIK3CA (phosphatidylinositol-4,5-bisphosphate 3-kinase catalytic subunit alpha)
- NEU3 (neuraminidase 3)
- MTOR (mechanistic target of rapamycin kinase)
- NEU2 (neuraminidase 2)
- IL6ST (interleukin 6 cytokine family signal transducer)
- HNF1B (HNF1 homeobox B)
- ITGA3 (integrin subunit alpha 3)
- SKP2 (S-phase kinase associated protein 2)
- IGFBP7 (insulin like growth factor binding protein 7)
- PDGFA (platelet derived growth factor subunit A)
- HOXA10 (homeobox A10)
- TFPI2 (tissue factor pathway inhibitor 2)
- IFNAR2 (interferon alpha and beta receptor subunit 2)
- SACS (sacsin molecular chaperone)
- SMAD3 (SMAD family member 3)
- ST14 (ST14 transmembrane serine protease matriptase)
- NFIA (nuclear factor I A)
- NFIB (nuclear factor I B)
- SMAD4 (SMAD family member 4)
- GPX3 (glutathione peroxidase 3)
- PIK3CG (phosphatidylinositol-4,5-bisphosphate 3-kinase catalytic subunit gamma)
- CDH13 (cadherin 13)
- SMAD2 (SMAD family member 2)
- PTHLH (parathyroid hormone like hormone)
- SLC2A1 (solute carrier family 2 member 1)
- NFIC (nuclear factor I C)
- ESR2 (estrogen receptor 2)
- NFIX (nuclear factor I X)
- STS (steroid sulfatase)
- SFRP1 (secreted frizzled related protein 1)
- SMARCA4 (SWI/SNF related BAF chromatin remodeling complex subunit ATPase 4)
- RPS6 (ribosomal protein S6)
- FST (follistatin)
- MET (MET proto-oncogene, receptor tyrosine kinase)
- TP53AIP1 (tumor protein p53 regulated apoptosis inducing protein 1)
- CACNA1A (calcium voltage-gated channel subunit alpha1 A)
- HIF1A (hypoxia inducible factor 1 subunit alpha)
- GPC3 (glypican 3)
- AKT1 (AKT serine/threonine kinase 1)
- MAP4 (microtubule associated protein 4)
- TP53 (tumor protein p53)
- MIB1 (MIB E3 ubiquitin protein ligase 1)
- EIF4EBP1 (eukaryotic translation initiation factor 4E binding protein 1)
- MNX1 (motor neuron and pancreas homeobox 1)
- RASSF1 (Ras association domain family member 1)
- TAP1 (transporter 1, ATP binding cassette subfamily B member)
- H2AX (H2A.X variant histone)
- ESR1 (estrogen receptor 1)
- IGFBP1 (insulin like growth factor binding protein 1)
- RPS6KB1 (ribosomal protein S6 kinase B1)
- PDPN (podoplanin)
